Pcv2 neuroblast
Drosophila melanogaster, Alliance of Genome Resources curated wild-type expression

Neuroblast 2 of the central ventral protocerebrum.

Identifier: FBbt:00005894
Parent terms: is a ventral central protocerebral neuroblast

Genes expressed here (1):
- tll (tailless): (embryonic stage 11, in situ reporter) PMID:12835380
